Tfcp2
Mus musculus, miEAA, miRTarBase mature

microRNAs (9):
mmu-miR-1195, mmu-miR-139-5p, mmu-miR-3082-5p, mmu-miR-3089-5p, mmu-miR-5135, mmu-miR-665-3p, mmu-miR-673-3p, mmu-miR-759, mmu-miR-804
